# regulation of lamellipodium assembly (GO:0010591)

Organism: Mus musculus
Source: miEAA, GO Annotations indirect mature

microRNAs (17):
mmu-miR-124-3p, mmu-miR-133a-3p, mmu-miR-136-5p, mmu-miR-1843a-5p, mmu-miR-1a-3p, mmu-miR-301b-3p, mmu-miR-3087-3p, mmu-miR-30a-5p, mmu-miR-30c-5p, mmu-miR-330-5p, mmu-miR-340-5p, mmu-miR-3470b, mmu-miR-466f-3p, mmu-miR-467f, mmu-miR-568, mmu-miR-669f-3p, mmu-miR-764-3p
